Organism: Homo sapiens
Source: ChEA3 tissue library, all tissues
Content: genes co-expressed with the factor in samples of this tissue

Co-expressed genes (300):
DUSP9, AHSG, NOTUM, ASGR1, MST1P2, SEMA4G, SERPINF2, BPIFB2, FGFR4, GPC3, IGFBP1, AGT, ASGR2, SLC22A31, ITIH2, APOB, DHRS2, APOM, NEU4, NKD1, TF, PRODH2, SOAT2, PROC, COL27A1,
SERPIND1, SLC39A14, APOH, RELN, HLF, F2, SLC13A5, MST1, AMBP, SLC17A9, ABCC2, ETV4, SERPINA5, AC005077.14, C2orf72, CYP2W1, ITIH3, CRLF1, PCSK9, MATN3, A2M, DQX1, VWCE, C2, SMLR1,
NR0B2, FREM1, TRIM15, SLC26A1, AGFG2, F5, NR5A1, PCYT2, PEG3, GPT2, EPO, ISM2, CRYAA, SNORC, APOA2, NOMO1, HNF4A, ASPSCR1, SERPINA1, RRBP1, CCDC183, UGT2B10, RAB17, IGF2, SERPINA7,
SLC5A9, C4A, QPRT, SERPINA11, EML4, IGSF1, EPOP, FABP1, MLXIPL, C3, PIGZ, GLTPD2, C4B_2, ACSS3, CFI, TRIM50, POR, SLC26A6, DGKK, C5, HYAL1, SSC4D, AXIN2, FGL1, SEC23A,
ELP1, ACSL4, RP11-404G16.2, UNC93A, RTKN, HNF1A, NOMO2, PAQR9, RPS6KA3, ADRA2C, SERPINF1, AGMAT, FRAS1, GLUD1, LRP5, ZNF511-PRAP1, TM9SF4, SNTB1, ALDH4A1, ALB, AFP, FGFR3, RHBG, LGR5, SSTR5,
FTCD, ADGRG6, F11, SNX5, ETFB, AJUBA, IGDCC3, RP11-146E13.5, PDIA6, CP, PCK2, SLC6A8, ABCC6, ODAM, HGFAC, GJB1, MBNL3, TGFBR3, PLCXD1, ARID3A, LRRC3, VIL1, TMEM181, TM4SF5, MOGS,
KLB, ABCC6P1, FBXO31, PAH, ARSL, SLC39A7, CHDH, ERBB3, FOXQ1, ANGPTL8, STAU1, PYCR1, TMEM198, SLC38A3, AHCY, TKFC, RP11-903H12.5, ARFGAP1, HPN, EPS8L2, PLCG1, F10, MAN1A1, SLC12A4, PKD1P5,
F7, FKBP10, CHPF, AC009133.22, PDIA4, FST, NOP9, MMP15, IGF2BP1, SERPINA6, COASY, FMO5, UGT2B27P, GMDS, MST1L, SLC39A4, RNF43, DHCR7, SLC5A6, SMPD4, MVD, LSS, HNMT, RPN2, TJP2,
NID1, GLDC, ATP7B, ZNRF3, ORMDL3, ACSL3, SERPINA3, ADH6, PIPOX, UBFD1, FOXP4, CHRD, EHBP1, PHKA2, TRIM24, PTK7, H1-0, C20orf204, CAMSAP3, ENTPD2, G6PC1, HPD, NT5DC2, SSUH2, FIGNL2,
ACIN1, FOXA3, BMP4, IPO4, MTSS2, SPATA25, CUL7, ALDH18A1, CIDEB, ATRN, KHNYN, FGG, CARD10, EFNA2, COL9A3, SLC16A3, PGC, ABCG5, OBSL1, SMARCA1, KLHL14, COL18A1, APOC2, BCAM, THPO,
BCL2L1, HGD, BAG6, TRIM71, HSPD1, SELENOP, P4HB, SARDH, CPN1, PLOD1, ARHGEF16, PRKAB2, ROCK2, SEPTIN9, ENTPD6, KANK1, ABCB6, DCDC2, ERF, NPC1L1, RP11-958N24.1, KANK4, ZCCHC3, KARS1P2, FGA,
VAV2, NOB1, OAF, SAA4, KIAA2013, SCARB1, TEAD4, SPINDOC, DCAF11, RPL31, MPZ, UGT2A3, HS6ST1, GCKR, PCSK6, A1CF, BHLHA15, GGT1, SEMA3B, PABPC1L, SLC13A3, SLC2A9, SLC17A2, EIF3C, COCH

Transcription factor: SP5 (Sp5 transcription factor)
